negative regulation of IP-10 production
Macaca mulatta, Gene Ontology annotations

Any process that stops, prevents, or reduces the frequency, rate, or extent of production of IP-10.

Identifier: GO:0071659
Synonyms: negative regulation of chemokine (C-C motif) ligand 10 production; negative regulation of CXCL10 production
Parent terms: is a negative regulation of chemokine production; is a regulation of IP-10 production
Regulates: negatively regulates IP-10 production
Aspect: biological process
Evidence codes: IEA electronic annotation

Genes annotated directly (2):
- OAS1 (2'-5'-oligoadenylate synthetase 1): involved in, IEA
- OAS3 (2'-5'-oligoadenylate synthetase 3): involved in, IEA
